GO term: hydroxymethylbilane synthase activity
Species: Candidozyma auris
Database: Gene Ontology annotations
Description: Catalysis of the reaction: H2O + 4 porphobilinogen = hydroxymethylbilane + 4 NH4.
Identifier: GO:0004418
Parent terms: is a transferase activity, transferring alkyl or aryl (other than methyl) groups
Aspect: molecular function
Evidence codes: IEA electronic annotation

Genes annotated directly (1):
- CJI97_003812: enables, IEA
